ABalaaapp
Caenorhabditis elegans, Alliance of Genome Resources curated wild-type expression

embryonic cell

Identifier: WBbt:0006706
Parent terms: is a embryonic cell

Genes expressed here (3):
- egl-18 (Putative transcription factor egl-18): (Nematoda Life Stage, in situ reporter) PMID:11532911
- elt-6 (Transcription factor elt-6): (Nematoda Life Stage, in situ reporter) PMID:11532911
- hlh-2 (Helix-loop-helix protein hlh-2): (Nematoda Life Stage, immunohistochemistry) PMID:9187144
